Compound: CDP840
Species: Homo sapiens
Database: DGIdb

Targets (4):
- PDE4A (phosphodiesterase 4A): inhibitor; GuideToPharmacology
- PDE4B (phosphodiesterase 4B): inhibitor; GuideToPharmacology
- PDE4C (phosphodiesterase 4C): inhibitor; GuideToPharmacology
- PDE4D (phosphodiesterase 4D): inhibitor; GuideToPharmacology
